# Skin Fold (Abnormality)

Organism: Homo sapiens
Source: Harmonizome dataset DisGeNET Gene-Disease Associations
Set type: disease
Association: gene-disease associations curated from genetic association studies
Measurement: genetic association by data aggregation from genome-wide association and other genetic association studies

Genes (21):
MC4R CDON CD14 LPO FOXL2 XIAP MAPRE2 CXCL9 IL6 ACE PTPN11 ADIPOR1 MC5R LMNA CD36 FAT1 ANGPT1 ADIPOQ VDR PPP1R2C TECR

Link: https://www.disgenet.org/browser/0/1/0/C1399793
